Organism: Homo sapiens
Source: Enrichr library Jensen DISEASES
Set type: genes associated with a disease
Resource: http://diseases.jensenlab.org/

Genes (13):
- BCR (BCR activator of RhoGEF and GTPase)
- CPA1 (carboxypeptidase A1)
- DUSP11 (dual specificity phosphatase 11)
- GLYAT (glycine-N-acyltransferase)
- MRPS22 (mitochondrial ribosomal protein S22)
- PALS1 (protein associated with LIN7 1, MAGUK p55 family member)
- PGA3 (pepsinogen A3)
- PGA5 (pepsinogen A5)
- PIGW (phosphatidylinositol glycan anchor biosynthesis class W)
- PLEKHB1 (pleckstrin homology domain containing B1)
- SERTAD3 (SERTA domain containing 3)
- SSR1 (signal sequence receptor subunit 1)
- TPK1 (thiamin pyrophosphokinase 1)

Gene list: Amyotrophic lateral sclerosis type 1
